ferric iron binding
Pseudomonas aeruginosa PAO1, Gene Ontology annotations

Binding to a ferric iron ion, Fe(III).

Identifier: GO:0008199
Parent terms: is a iron ion binding
Aspect: molecular function
Evidence codes: IBA biological aspect of ancestor; IEA electronic annotation

Genes annotated directly (2):
- PA5275 (frataxin-like protein): enables, IEA; IBA
- fdhE (formate dehydrogenase subunit epsilon): enables, IBA

Genes annotated directly: enables, IEA (7):
- bfrA (bacterioferritin)
- bfrB (bacterioferritin)
- catA (catechol 1,2-dioxygenase)
- PA0962 (DNA-binding stress protein)
- PA4880 (bacterioferritin)
- pcaG (protocatechuate 3,4-dioxygenase subunit alpha)
- pcaH (protocatechuate 3,4-dioxygenase subunit beta)
